Organism: Gallus gallus
Source: Gene Ontology annotations
Aspect: biological process
Evidence codes: IBA biological aspect of ancestor; IEA electronic annotation

Genes annotated directly (2):
- EPRS (glutamyl-prolyl-tRNA synthetase): involved in, IEA; IBA
- TTC4 (tetratricopeptide repeat domain 4): involved in, IEA; IBA

GO term: prolyl-tRNA aminoacylation
The process of coupling proline to prolyl-tRNA, catalyzed by prolyl-tRNA synthetase. The prolyl-tRNA synthetase is a class-II synthetase. The activated amino acid is transferred to the 3'-OH group of a methionine-accetping tRNA.
Identifier: GO:0006433
Parent terms: is a tRNA aminoacylation for protein translation
